negative regulation of endopeptidase activity (GO:0010951)
Rattus norvegicus, miEAA, GO Annotations indirect mature

microRNAs (2):
- rno-miR-222-3p
- rno-miR-21-5p
